# Human papillomavirus 105 E1 protein (gene: E1)

Organism: Homo sapiens
Source: Enrichr library Virus-Host PPI P-HIPSTer 2020
Set type: human proteins that interact, or are predicted to interact, with a virus or viral protein
Resource: http://phipster.org/

Genes (25):
- APP (amyloid beta precursor protein)
- ATM (ATM serine/threonine kinase)
- BRCA1 (BRCA1 DNA repair associated)
- ELAVL1 (ELAV like RNA binding protein 1)
- GRB2 (growth factor receptor bound protein 2)
- MDM2 (MDM2 proto-oncogene)
- NPM1 (nucleophosmin 1)
- SFN (stratifin)
- SIRT1 (sirtuin 1)
- SQSTM1 (sequestosome 1)
- SRC (SRC proto-oncogene, non-receptor tyrosine kinase)
- STAT1 (signal transducer and activator of transcription 1)
- STAT3 (signal transducer and activator of transcription 3)
- TAP2 (transporter 2, ATP binding cassette subfamily B member)
- TERF2 (telomeric repeat binding factor 2)
- TK1 (thymidine kinase 1)
- TRIM28 (tripartite motif containing 28)
- VCAM1 (vascular cell adhesion molecule 1)
- VCP (valosin containing protein)
- YWHAB (tyrosine 3-monooxygenase/tryptophan 5-monooxygenase activation protein beta)
- YWHAE (tyrosine 3-monooxygenase/tryptophan 5-monooxygenase activation protein epsilon)
- YWHAG (tyrosine 3-monooxygenase/tryptophan 5-monooxygenase activation protein gamma)
- YWHAH (tyrosine 3-monooxygenase/tryptophan 5-monooxygenase activation protein eta)
- YWHAQ (tyrosine 3-monooxygenase/tryptophan 5-monooxygenase activation protein theta)
- YWHAZ (tyrosine 3-monooxygenase/tryptophan 5-monooxygenase activation protein zeta)
